mitotic sister chromatid cohesion
Aspergillus nidulans FGSC A4, Gene Ontology annotations

The cell cycle process in which the sister chromatids of a replicated chromosome are joined along the entire length of the chromosome, from their formation in S phase through metaphase during a mitotic cell cycle. This cohesion cycle is critical for high fidelity chromosome transmission.

Identifier: GO:0007064
Parent terms: is a sister chromatid cohesion
Child terms with annotated genes: establishment of mitotic sister chromatid cohesion (2); maintenance of mitotic sister chromatid cohesion (2)
Aspect: biological process
Evidence codes: IBA biological aspect of ancestor; IEA electronic annotation

Genes annotated directly (1):
- ANIA_07296 (protein bimD): involved in, IBA; IEA

Genes annotated directly: involved in, IBA (4):
ANIA_07465, ANIA_10336, ANIA_11113, sudA

Genes annotated directly: involved in, IEA (6):
- ANIA_01223 (putative signal sequence-binding GTPase GPN3)
- ANIA_02160 (putative sister chromatid cohesion protein Dcc1)
- ANIA_05536 (GTPase NPA3)
- ANIA_06553 (uncharacterized protein)
- ANIA_10253 (Ctf8 family protein)
- chl1 (DNA helicase)

Further genes annotated to more specific terms (2):
- ANIA_07499 (putative sister chromatid cohesion protein Mis4)
- ANIA_02438 (GTPase GPN2)
